# postsynaptic density assembly (GO:0097107)

Organism: Rattus norvegicus
Source: miEAA, GO Annotations indirect mature

microRNAs (9):
- rno-miR-132-3p
- rno-miR-144-3p
- rno-miR-21-3p
- rno-miR-21-5p
- rno-miR-212-3p
- rno-miR-216a-5p
- rno-miR-26a-5p
- rno-miR-26b-5p
- rno-miR-351-5p
